Phosphodiesterase 1C (PDE1C)
Therapeutic Target Database, literature-reported target

Gene: PDE1C
Synonyms: Hcam3; Cam-PDE 1C; Calcium/calmodulin-dependent 3',5'-cyclic nucleotide phosphodiesterase 1C; 3',5'-cyclic-GMP phosphodiesterase; 3',5'-cyclic-AMP phosphodiesterase
Class: Phosphoric diester hydrolase
EC number: EC 3.1.4.-
Function: Has a high affinity for both cAMP and cGMP. Modulates the amplitude and duration of the cAMP signal in sensory cilia in response to odorant stimulation, hence contributing to the generation of action potentials. Regulates smooth muscle cell proliferation. Regulates the stability of growth factor receptors, including PDGFRB. Calmodulin-dependent cyclic nucleotide phosphodiesterase with a dual-specificity for the second messengers cAMP and cGMP, which are key regulators of many important physiological processes.

Drugs by highest clinical status
Investigative: SCH51866 (inhibitor)
